negative regulation of dermatome development
Gallus gallus, Gene Ontology annotations

Any process that decreases the rate, frequency, or extent of the progression of the dermatome over time, from its initial formation to the mature structure. The dermatome is the portion of a somite that will form skin.

Identifier: GO:0061185
Parent terms: is a negative regulation of embryonic development; is a regulation of dermatome development
Regulates: negatively regulates dermatome development
Aspect: biological process
Evidence codes: IEA electronic annotation

Genes annotated directly (1):
- SFRP2 (secreted frizzled related protein 2): involved in, IEA
